# HOXB5 (homeobox B5)

Organism: Homo sapiens
Source: ChEA3 tissue library, ovary
Content: genes co-expressed with the factor in samples of this tissue

Co-expressed genes (300):
HOXB6, HOXB9, HOXB8, DDX43P3, LBX1, HOXB2, HGF, RP11-323I15.3, RBM17P1, LHX8, RP11-776K3.1, HMGB3P18, ANO3, PLA2G3, MMRN1, PRSS3P4, CTD-2160D9.1, AC006026.9, MEF2B, TRBV26OR9-2, HOXB3, CXADRP3, AC104451.2, TYRP1, SGCZ,
RIPPLY2, PLPPR3, VMO1, MSRB3, FZD8, HOXC9, RP11-494O16.3, RP11-578F21.9, RP11-810K23.10, ARMC9, AC092013.1, PGPEP1L, GLI1, AP000648.6, CBX8, FGF21, SYPL2, CALHM4, CTC-260E6.2, SOCS2, RP11-392E22.5, AC009120.3, GJA1, CXXC4, RP11-12A20.12,
TEX15, RPS4XP3, MAB21L2, ANKRD34A, UBTFL10, NR2F1, SPRY2, COLGALT2, SIX1, RP11-746P2.3, HOXB7, RPS26P4, MEIOB, HOXC10, RP11-485O14.1, CDC42EP5, RBM17P4, CTD-2126E3.5, EIF3LP2, HOXC6, DDR2, HTR2B, RP11-328P23.2, FERMT2, RP11-669B18.1,
LLNLF-173C4.2, EIF3F, SH3BGR, RBPMS2, AC055876.1, CFH, NPPA, TMEM171, RSU1, PBX3, FBP2, MAB21L1, DLX2, CYCSP34, AC010091.1, SATB1, PWWP2AP1, RP11-502M1.1, RP11-810K23.9, UCK2, TBX2, C2CD4C, NES, GNG8, PLPP7,
CPT1B, CDC50B, KAZALD1, NCAM2, POU1F1, SHISAL2B, VIM, RP11-578F21.10, TOMM20P4, CIMAP1D, FOXO1B, TUBB7P, BRINP3, NF1P8, CCDC137, DKKL1, HNRNPCP2, RP11-746P2.5, CTF1, CNRIP1, AC008694.2, PAX9, MRPL58, CYSLTR2, DDX42,
ITPRIPL1, RP5-935K16.2, HAPLN4, CTD-3199J23.6, RP11-250H24.2, RP11-666A1.4, HSPD1P10, HNRNPA1P55, FOXN4, AC138028.1, NUTF2P6, GOLGA8A, SNRPCP3, RP11-459D22.1, MAP2K6, CDC25B, RP11-846F4.11, C19orf18, EPOP, ELOVL4, CTD-2161E19.1, RP11-589M4.4, PSAT1, RP4-706A16.3, MAPK12,
NME4, RP1-232L22__A.1, RTN2, CGB7, SIX3, SNX18P5, LYG1, RP11-10K17.3, UGT3A2, HSF2, PCOLCE, NASP, SUN3, YARS1, SRRT, HNRNPA1, DLX1, EWSR1, HNRNPH3, COX5BP2, UTF1, RP11-17M15.2, RPL23AP60, MAST2, RP11-763B22.11,
RSAD1, ARMCX6, TERF1P2, RERGL, AP000647.3, FRG1DP, MRPS18AP1, AC009477.7, TVP23CP1, VEGFD, METAP1D, FGFBP3, OR4K7P, SESN2, ZAR1, RP13-140E4.1, KLHL17, RP11-213G2.5, TAF15, FAM27B, TP53TG3F, ZNF692, CCND2, LUC7L3, PTH2,
SLC39A3, SAMD1, PSMD3, CNNM1, LMNB1, OR2AT1P, PEBP1P1, VN1R37P, RNASEH1P1, AC243734.1, AL590762.7, HNRNPA1P71, CTB-50L17.10, HNRNPD, CCR1, CHKB, GHC-602D8.2, SLC10A4, CPT1C, PRSS16, LIPG, B4GALT6, RNPEP, RP11-161H23.8, AL161905.1,
PDGFRL, GS1-304P7.1, SCML2, ARF4P4, AARSD1, AC073464.7, RP11-778J16.2, SLIT2, AC133551.1, GFY, RP11-79D8.2, AP1AR, RP11-467L13.4, C7orf25, ARMCX2, FAM171B, RP11-206L10.17, RP13-104F24.3, ISL2, TMSB4XP1, GOLM1, TUBB8, PABPN1, ADAM11, ALX3,
ZDHHC20P1, ERP29, PERM1, ARHGDIA, AL592183.1, AC005363.9, PHGDH, RP11-791G16.4, AARS1, RRAS, HNRNPM, CD70, PPP1R9B, RPL13AP25, GPHA2, RBPMS, RIOX1, DNAJC7, PCDHGC3, CHD1L, CTD-2021A8.3, DAZAP1, LIX1L, SIGMAR1, SMCO2,
LTO1P1, ITPKA, CTC-493P15.2, NPIPP1, LINC00265-3P, PHF19, STARD3, RP11-157L3.6, MRPS27, MTND4P24, JAM3, HNRNPA1P4, NTF4, HTR1F, GNPNAT1, PPM1G, ABCD2, LIN28B, RP11-490K7.4, CENPO, RPS15P5, GS1-383H3.6, AARD, FHL3, HOXC8
